myelination
Danio rerio, Gene Ontology annotations

The process in which myelin sheaths are formed and maintained around neurons. Oligodendrocytes in the brain and spinal cord and Schwann cells in the peripheral nervous system wrap axons with compact layers of their plasma membrane. Adjacent myelin segments are separated by a non-myelinated stretch of axon called a node of Ranvier.

Identifier: GO:0042552
Parent terms: is a axon ensheathment
Child terms with annotated genes: central nervous system myelination (8); myelination in peripheral nervous system (9); myelin assembly (2); myelin maintenance (3); myelination of lateral line nerve axons (6)
Aspect: biological process
Evidence codes: IBA biological aspect of ancestor; IDA direct assay; IEA electronic annotation; IGI genetic interaction; IMP mutant phenotype; ISS sequence or structural similarity

Genes annotated directly (12):
- slc12a2l (solute carrier family 12 member 2-like): acts upstream of or within, IMP PMID:34099715
- npc2.1 (NPC intracellular cholesterol transporter 2, tandem duplicate 1): acts upstream of or within, IMP PMID:33986646
- abhd12 (abhydrolase domain containing 12, lysophospholipase): acts upstream of or within, IMP PMID:27890673
- erbb3b (erb-b2 receptor tyrosine kinase 3b): acts upstream of or within, IMP PMID:15797019
- fyna (FYN proto-oncogene, Src family tyrosine kinase a): acts upstream of or within, IMP PMID:23806617
- chd7 (chromodomain helicase DNA binding protein 7): involved in, IMP PMID:31051269
- tmem163b (transmembrane protein 163b): acts upstream of or within, IGI with ZFIN:ZDB-MRPHLNO-221206-1, ZFIN:ZDB-MRPHLNO-221206-2 PMID:35455965
- adgrg6 (adhesion G protein-coupled receptor G6): involved in, IMP PMID:19745155; IDA PMID:25118328; ISS; IEA
- tmem163a (transmembrane protein 163a): acts upstream of or within, IGI with ZFIN:ZDB-MRPHLNO-221206-1, ZFIN:ZDB-MRPHLNO-221206-2 PMID:35455965
- lingo1b (leucine rich repeat and Ig domain containing 1b): acts upstream of or within, IMP PMID:24262204
- otpb (orthopedia homeobox b): involved in, IGI with ZFIN:ZDB-CRISPR-200811-1, ZFIN:ZDB-CRISPR-200811-2 PMID:32122379
- hycc1 (hyccin PI4KA lipid kinase complex subunit 1): involved in, ISS

Genes annotated directly: involved in, IBA (5):
- cntnap1 (contactin associated protein 1)
- gal3st1b (galactose-3-O-sulfotransferase 1b)
- marveld1 (MARVEL domain containing 1)
- mpz (myelin protein zero)
- pllp (plasmolipin)

Further genes annotated to more specific terms (15):
- adcy6a (adenylate cyclase 6a)
- plp1b (proteolipid protein 1b)
- dock1 (dedicator of cytokinesis 1)
- egr2b (early growth response 2b)
- pard3ab (par-3 family cell polarity regulator alpha, b)
- sbf1 (SET binding factor 1)
- adcy6b (adenylate cyclase 6b)
- il7r (interleukin 7 receptor)
- foxa2 (forkhead box A2)
- tenm4 (teneurin transmembrane protein 4)
- adgrg1 (adhesion G protein-coupled receptor G1)
- nsfa (N-ethylmaleimide-sensitive factor a)
- myrf (myelin regulatory factor)
- znf16l (zinc finger protein 16 like)
- lama2 (laminin subunit alpha 2)
